negative regulation of vascular endothelial cell proliferation
Gallus gallus, Gene Ontology annotations

Any process that stops, prevents or reduces the frequency, rate or extent of vascular endothelial cell proliferation.

Identifier: GO:1905563
Synonyms: down regulation of vascular endothelial cell proliferation; down-regulation of vascular endothelial cell proliferation; downregulation of vascular endothelial cell proliferation
Parent terms: is a negative regulation of endothelial cell proliferation; is a regulation of vascular endothelial cell proliferation
Regulates: negatively regulates vascular endothelial cell proliferation
Aspect: biological process
Evidence codes: IEA electronic annotation

Genes annotated directly (2):
- FLT1 (fms related receptor tyrosine kinase 1): involved in, IEA
- MEF2C (myocyte enhancer factor 2C): involved in, IEA
